Organism: Homo sapiens
Source: miEAA, NPInter mature

microRNAs (112):
- hsa-miR-10a-3p
- hsa-miR-10b-3p
- hsa-miR-1224-3p
- hsa-miR-1251-5p
- hsa-miR-125a-3p
- hsa-miR-125b-5p
- hsa-miR-129-5p
- hsa-miR-133b
- hsa-miR-134-5p
- hsa-miR-135b-5p
- hsa-miR-136-3p
- hsa-miR-138-2-3p
- hsa-miR-140-3p
- hsa-miR-143-3p
- hsa-miR-152-3p
- hsa-miR-154-3p
- hsa-miR-155-3p
- hsa-miR-182-3p
- hsa-miR-185-3p
- hsa-miR-18a-3p
- hsa-miR-18b-5p
- hsa-miR-190a-5p
- hsa-miR-190b-5p
- hsa-miR-196b-3p
- hsa-miR-199b-5p
- hsa-miR-200b-5p
- hsa-miR-200c-3p
- hsa-miR-214-5p
- hsa-miR-219a-5p
- hsa-miR-221-3p
- hsa-miR-223-3p
- hsa-miR-28-3p
- hsa-miR-296-3p
- hsa-miR-299-3p
- hsa-miR-30b-3p
- hsa-miR-30d-3p
- hsa-miR-30e-3p
- hsa-miR-31-5p
- hsa-miR-3118
- hsa-miR-3139
- hsa-miR-3167
- hsa-miR-3184-3p
- hsa-miR-320b
- hsa-miR-320c
- hsa-miR-320d
- hsa-miR-323a-3p
- hsa-miR-339-5p
- hsa-miR-33a-3p
- hsa-miR-33b-3p
- hsa-miR-340-5p
- hsa-miR-3529-5p
- hsa-miR-365a-3p
- hsa-miR-365b-3p
- hsa-miR-369-3p
- hsa-miR-370-3p
- hsa-miR-374a-3p
- hsa-miR-374b-3p
- hsa-miR-374c-5p
- hsa-miR-375-3p
- hsa-miR-376a-3p
- hsa-miR-376b-3p
- hsa-miR-378a-5p
- hsa-miR-378c
- hsa-miR-378d
- hsa-miR-378e
- hsa-miR-378i
- hsa-miR-379-3p
- hsa-miR-382-5p
- hsa-miR-384
- hsa-miR-409-5p
- hsa-miR-412-3p
- hsa-miR-422a
- hsa-miR-423-5p
- hsa-miR-429
- hsa-miR-4306
- hsa-miR-431-5p
- hsa-miR-4319
- hsa-miR-4429
- hsa-miR-450a-1-3p
- hsa-miR-452-3p
- hsa-miR-4644
- hsa-miR-4676-3p
- hsa-miR-4735-5p
- hsa-miR-4770
- hsa-miR-4782-5p
- hsa-miR-485-3p
- hsa-miR-487a-3p
- hsa-miR-487b-3p
- hsa-miR-490-3p
- hsa-miR-495-3p
- hsa-miR-5195-3p
- hsa-miR-520a-5p
- hsa-miR-532-3p
- hsa-miR-539-3p
- hsa-miR-542-3p
- hsa-miR-543
- hsa-miR-5688
- hsa-miR-6088
- hsa-miR-613
- hsa-miR-652-3p
- hsa-miR-655-3p
- hsa-miR-668-3p
- hsa-miR-670-5p
- hsa-miR-7-2-3p
- hsa-miR-708-3p
- hsa-miR-744-3p
- hsa-miR-758-3p
- hsa-miR-760
- hsa-miR-876-5p
- hsa-miR-877-3p
- hsa-miR-892c-3p
- hsa-miR-9-5p

microRNA set: MT-RNR2
